dopamine uptake involved in synaptic transmission
Macaca mulatta, Gene Ontology annotations

The directed movement of dopamine into a presynaptic neuron or glial cell. In this context, dopamine is a catecholamine neurotransmitter and a metabolic precursor of noradrenaline and adrenaline.

Identifier: GO:0051583
Synonyms: dopamine import involved in synaptic transmission; dopamine reuptake involved in synaptic transmission
Parent terms: is a dopamine uptake; is a neurotransmitter reuptake; part of synaptic transmission, dopaminergic
Aspect: biological process
Evidence codes: IBA biological aspect of ancestor

Genes annotated directly (1):
- SLC6A2 (solute carrier family 6 member 2): involved in, IBA
